Common Variable Immunodeficiency
Homo sapiens, DisGeNET, all sources

UMLS: C0009447
Class: Disease or Syndrome

Score 0.3 or more (15):
ICOS, NFKB2, TNFRSF13B, CD19, CR2, TNFRSF13C, NFKB1, MS4A1, CD81, CTLA4, IL21, IKZF1, IRF2BP2, PRKCD, TNFSF12

Score 0.1 to 0.3 (42):
IL2RA, ADCY7, CACNA1C, DAG1, FGF14, FUT2, GPR35, SMAD3, CDK14, SUOX, TNF, SRPX, TNFSF15, ATXN2L, LAMB4, FNBP1, ADGRL2, CRB1, HAVCR1, IGF2-AS, ATG16L1, MAN1C1, ZMIZ1, ZNF630, ERAP2,
CARD9, ANKRD55, NKD1, ANKRD30A, LRRK2, IL23R, SNX31, TAB3, LURAP1L, C1orf141, CARINH, OR14J1, INS-IGF2, GNG12-AS1, LINC01250, LINC00993, KANTR

Score below 0.1, mostly text-mined (150):
CD27, TNFSF13B, CD40LG, BTK, IL10, SH2D1A, FOXP3, TLR9, IFNG, IL2, IL6, TNFSF13, CD40, LRBA, BCL2, HLA-A, MBL2, TLR4, ANP32B, CCR7, IFNA1, IFNA13, IL4, ISG20, RAG1,
STAT3, TRBV20OR9-2, TLR2, IGAD1, AICDA, APCS, BCL6, BCR, CD86, TNFRSF8, CD38, FCGR2A, FCGR3A, FCGR3B, FCGRT, HLA-C, HLA-DQB1, IGHG3, IRF4, SERPINA1, POMC, VAV1, TNFRSF18, MTA2, ADIPOQ,
ICOSLG, IL22, SBDS, ACTB, AIC, XIAP, FAS, AR, TNFRSF17, BLK, CXCR5, CAMLG, CASP3, CASP9, CD1D, CD14, CD28, CD69, CD70, CDH13, CHIT1, DNMT1, DPP4, DUSP5, CELSR3,
FCN2, FUS, GATA3, GEM, HFE, HLA-B, HLA-DQA1, HLA-DRB1, HLA-DRB3, HSPG2, IL5, IL7, IL17A, ITGAM, ITGAX, ITK, KIR2DS1, KIR3DL1, KIR3DL2, LCK, LTA, MPO, MRC1, MSH5, MYD88,
NCAM1, NEDD9, ORC4, PAX5, PIK3CD, POU2AF1, PRKAR1A, PTPRC, RAG2, CCL19, CCL21, XCL1, SDC1, STAT5A, STAT5B, TCOF1, TERT, TNFRSF1B, TP53, UCHL1, VDR, XBP1, CDR3, BHLHE40, IL18R1,
ARHGEF7, CLDN2, TBX19, EBI3, SWAP70, CLEC16A, SMUG1, CLDN15, IGHV3-75, NT5C, IL21R, ASCC1, ADIPOR1, TLR7, TOLLIP, KRT20, IFNK, SCYL1, NOD2, NEIL1, CARD11, IL33, NLRP12, CENPX, H3P40
